hemangiopericytoma
Homo sapiens, DisGeNET, all sources

UMLS: C0018922
Class: Neoplastic Process

Score 0.3 or more (2):
STAT6, NAB2

Score below 0.1, mostly text-mined (30):
IGF2, CD34, CTNNB1, TP53, IGF1, ACTB, CD6, CDK2, CDKN2A, FGF7, FOLH1, HIF1A, IGFBP6, MDM2, MGMT, NF2, NGF, PECAM1, SFRP4, TERT, NKX2-1, TSC2, TTF1, UBE2D1, FGF23,
USP14, HEY1, SETD2, LEF1, QTRT1
